Organism: Homo sapiens
Source: MSigDB 2026.2.Hs, GO biological process

Members (23):
GALNS HYAL4 SGSH HPSE2 ARSB BTK SULF1 HPSE GPC1 GNS GUSB HGSNAT HEXA ADAMTS12 HYAL1 NAGLU HEXB ADAMTS4 SULF2 ADAMTS20 IDUA IDS GLB1

Gene list: GOBP_PROTEOGLYCAN_CATABOLIC_PROCESS
proteoglycan catabolic process
Exact source: GO:0030167
